Curated Gene Ontology annotations of one organism
Evidence codes: ISS sequence or structural similarity

glycerol metabolic process (biological process, GO:0006071)
- glpK (Glycerol kinase): involved in, ISS

glycerol kinase activity (molecular function, GO:0004370)
- glpK: enables, ISS

protein homodimerization activity (molecular function, GO:0042803)
- hemF (Oxygen-dependent coproporphyrinogen-III oxidase): enables, ISS

ribonucleoside triphosphate phosphatase activity (molecular function, GO:0017111)
- Shewmr7_3264 (Inosine/xanthosine triphosphatase): enables, ISS

transaldolase activity (molecular function, GO:0004801)
- tal (Transaldolase): enables, ISS

Organism: Shewanella sp. MR-7
